TIGD2 (tigger transposable element derived 2)
Homo sapiens, ChEA3, ARCHS4 co-expression library

Content: the 300 genes whose expression follows the factor's most closely across public RNA-seq samples

Co-expressed genes (300):
CCNYL1 METAP1D FBXW10B POLR3E KRT8P39 RPL30P10 ATP5MGL RPS26P49 SLC49A4 HMGN1P3 RPL18AP14 ZKSCAN2 PXMP2 TAF1 ARHGAP11A RPL35AP19 CCT4 TMPO ZC3H7A OARD1 CCDC137 XPO1 IL31RA HMGXB4 CCT5
CCT6A RPL3P13 MTCH2 JAK1 CA5BP1 STT3B ALKBH8 CCT8 IARS2 SMG7 BCCIP RPL4 LRPPRC FH NAA50 KCNK5 SEC61A1 TARS1 ODC1 ELOCP3 SERBP1 CSE1L PNRC2 LRRC59 CCT2
IPO7 PPIC HSPD1 CCT3 CUL3 HELB PCNA HAUS6 DNAAF5 AHCY MTFR1 DDX21 PHF8 DTL AGPAT5 TNPO1 RAB4A KAZALD1 STRADA CNOT1 GALM NSUN2 USP1 ADGRG6 RBM12
AJUBA F2 HMMR OLA1 PDP1 WDR5 RAD23B NCAPG IARS1 CANX FKBP3 LARP4 ETFA KIAA0513 HPX SLC30A1 AGPS PRMT7 HCCS NFE2L3 CHML SRSF1 HNRNPU KPNB1 CDC6
TCP1 CAPRIN1 HDGF NUFIP2 GARS1 ATAD2 EIF3M ELOCP4 CDC25A KRTAP5-14P TRIM60P10Y NMTRS-TGA3-1 IGHD1-1 IGHD1-14 IGHD1-20 IGHD1-26 IGHD1-7 IGHD1OR15-1A IGHD1OR15-1B IGHD2-21 IGHD4-11 IGHD4-17 IGHD4-23 IGHD4-4 IGHD4OR15-4A
IGHD4OR15-4B IGHD5-12 IGHD5-18 IGHD5-24 IGHD5-5 IGHD5OR15-5A IGHD5OR15-5B IGHD6-13 IGHD6-19 IGHD6-25 IGHD6-6 IGHD7-27 IGHVIII-22-2 TRBD1 TRDD1 TRDD2 TRDD3 ELOCP13 TSPY21P IGHD3OR15-3A IGHD3OR15-3B RPSA CEP55 RPL10A GALNT7
RPL7A FEZ2 ETF1 MTND3P3 PAIP1 AMBP YWHAEP2 FGG TOMM70 PI4K2B TSPY16P ELOCP9 DLAT IGHD2OR15-2A IGHD2OR15-2B G3BP1 CCDC71 DSCC1 RPLP0 GEMIN5 CDY8P GLO1 PHLDB2 MRPL3 SLC25A24
PAH CCNA2 PGM2 CBX3 CEACAMP6 ANLN NOB1 NPM1 AFG3L2 VTN IMPDH2 RBM15 LMAN1 UTP3 CSDE1 ASGR2 C5AR2 ASCC3 NR1H4 DHX15 C1QBP MTND3P20 SMC5 B2M CYP4Z2P
EIF3H TICRR EXO1 EPRS1 RPS6 TMED2 EID3 EIF4B PLA2G12B TSLIG3C ALB SERPIND1 ELOCP10 ELOCP34 HASPIN TSSK4 TPX2 EIF3E PRMT5 UGP2 KIF2C HIBADH DESI2 SMC4 NRAS
BTF3 CPB2 DAPK2 HNRNPAB SLC39A14 PTGES3 KTN1 MRPL58 IGKV2D-36 HMGB3P6 RARS1 CENPA H2AC20 PNN HSPA9 STX16 DHX9 CLTC RCC1 ARL5A AURKA PYCR1 FGB GGH VDAC1
UBE2F MGAT2 SLC66A3 LYPLA1 RBP4 ABCC6P1 C8A UAP1 DARS2 SMIM30 C8B DDB1 SKP2 EIF3A FRRS1L SHCBP1 RPS17 TRIB3 ACSL3 NDC1 PA2G4 FGA GID8 SELENOI PNLIPRP3
KDELR2 ASPA EXOSC3 EIF4A1 PAICS GNPNAT1 GAS7 ZNF367 STARD7 YWHAEP1 ANAPC1 SCFD1 OR9L1P MASP2 LMNB1 NUDT21 RPL12 HMGN1 GDI2 PPP1R8 MRPL19 PROC F9 HLA-E USO1
